microRNA set: Sgms1
Species: Mus musculus
Database: miEAA, NPInter mature

microRNAs (5):
mmu-miR-1933-3p, mmu-miR-22-3p, mmu-miR-26b-3p, mmu-miR-544-3p, mmu-miR-680
